Gene list: GOMF_PASSIVE_TRANSMEMBRANE_TRANSPORTER_ACTIVITY
Species: Mus musculus
Database: MSigDB 2026.2.Mm, GO molecular function
Description: passive transmembrane transporter activity
Exact source: GO:0022803

Members (507):
Abcc8, Abcc9, AI182371, Ano1, Ano10, Ano2, Ano4, Ano5, Ano6, Ano7, Ano8, Ano9, Anxa6, Apol10a, Apol10b, Apol11a, Apol11b, Apol7a, Apol7b, Apol7c, Apol7e, Apol8, Apol9a, Apol9b, Aqp1,
Aqp11, Aqp12, Aqp2, Aqp3, Aqp4, Aqp5, Aqp6, Aqp7, Aqp8, Aqp9, Asic1, Asic2, Asic3, Asic4, Asic5, Atg5lrt, Atp5f1a, Atp5f1b, Atp5f1c, Atp5f1d, Atp5f1e, Atp5mc1, Atp5mc2, Atp5mc3, Atp5me,
Atp5mf, Atp5mg, Atp5pb, Atp5pd, Atp5pf, Atp5po, Bak1, Bax, Bcl2, Bcl2a1a, Bcl2a1d, Bcl2l1, Bcl2l10, Bcl2l2, Best1, Best2, Best3, Bnip1, Bok, Bsnd, C6, C7, C8a, C8b, C8g,
C9, Cachd1, Cacna1a, Cacna1b, Cacna1c, Cacna1d, Cacna1e, Cacna1f, Cacna1g, Cacna1h, Cacna1i, Cacna1s, Cacna2d1, Cacna2d2, Cacna2d3, Cacna2d4, Cacnb1, Cacnb2, Cacnb3, Cacnb4, Cacng1, Cacng2, Cacng3, Cacng4, Cacng5,
Cacng7, Cacng8, Calhm1, Calhm2, Calhm3, Calhm4, Calhm5, Calhm6, Catsper1, Catsper2, Catsper3, Catsper4, Ccdc51, Cftr, Chgb, Chrm5, Chrna1, Chrna10, Chrna2, Chrna3, Chrna4, Chrna5, Chrna6, Chrna7, Chrna9,
Chrnb1, Chrnb2, Chrnb3, Chrnb4, Chrnd, Chrne, Chrng, Clca1, Clca2, Clca3a1, Clca3a2, Clca3b, Clca4a, Clca4b, Clcc1, Clcn1, Clcn2, Clcn3, Clcn4, Clcn5, Clcn6, Clcn7, Clcnka, Clcnkb, Cldn17,
Clic1, Clic3, Clic4, Clic5, Clic6, Cnga1, Cnga2, Cnga3, Cnga4, Cngb1, Cngb3, Faim2, Fxyd4, Gabra1, Gabra2, Gabra3, Gabra4, Gabra5, Gabra6, Gabrb1, Gabrb2, Gabrb3, Gabrd, Gabre, Gabrg1,
Gabrg2, Gabrg3, Gabrp, Gabrq, Gabrr1, Gabrr2, Gabrr3, Ghitm, Gja1, Gja10, Gja3, Gja4, Gja5, Gja6, Gja8, Gjb1, Gjb2, Gjb3, Gjb4, Gjb5, Gjb6, Gjc1, Gjc2, Gjc3, Gjd2,
Gjd3, Gjd4, Gje1, Glra1, Glra2, Glra3, Glra4, Glrb, Gpm6a, Gpr89, Gria1, Gria2, Gria3, Gria4, Grid1, Grid2, Grik1, Grik2, Grik3, Grik4, Grik5, Grin1, Grin2a, Grin2b, Grin2c,
Grin2d, Grin3a, Grin3b, Grina, Grm7, Gsdma, Gsdma2, Gsdma3, Gsdmc, Gsdmc2, Gsdmc3, Gsdmc4, Gsdmd, Gsdme, Hc, Hcn1, Hcn2, Hcn3, Hcn4, Htr1b, Htr3a, Htr3b, Hvcn1, Itpr1, Itpr2,
Itpr3, Kcna1, Kcna10, Kcna2, Kcna3, Kcna4, Kcna5, Kcna6, Kcna7, Kcnab1, Kcnab2, Kcnab3, Kcnb1, Kcnb2, Kcnc1, Kcnc2, Kcnc3, Kcnc4, Kcnd1, Kcnd2, Kcnd3, Kcne1, Kcne2, Kcne3, Kcne4,
Kcne5, Kcnf1, Kcng1, Kcng2, Kcng3, Kcng4, Kcnh1, Kcnh2, Kcnh3, Kcnh4, Kcnh5, Kcnh6, Kcnh7, Kcnh8, Kcnip2, Kcnj1, Kcnj10, Kcnj11, Kcnj12, Kcnj13, Kcnj14, Kcnj15, Kcnj16, Kcnj2, Kcnj3,
Kcnj4, Kcnj5, Kcnj6, Kcnj8, Kcnj9, Kcnk1, Kcnk10, Kcnk12, Kcnk13, Kcnk16, Kcnk18, Kcnk2, Kcnk3, Kcnk4, Kcnk5, Kcnk6, Kcnk7, Kcnk9, Kcnma1, Kcnmb1, Kcnmb2, Kcnmb3, Kcnmb4, Kcnn1, Kcnn2,
Kcnn3, Kcnn4, Kcnq1, Kcnq2, Kcnq3, Kcnq4, Kcnq5, Kcns1, Kcns2, Kcns3, Kcnt1, Kcnt2, Kcnu1, Kcnv1, Kcnv2, Lrrc26, Lrrc38, Lrrc52, Lrrc55, Lrrc8a, Lrrc8b, Lrrc8c, Lrrc8d, Lrrc8e, Mcl1,
Mcoln1, Mcoln2, Mcoln3, Mcu, Mfsd8, Mip, Mpeg1, Mpv17, mt-Atp6, mt-Atp8, Nalcn, Ncs1, Nmur2, Oca2, Oprm1, Orai1, Orai2, Orai3, Otop1, Otop2, Otop3, P2rx1, P2rx2, P2rx3, P2rx4,
P2rx5, P2rx6, P2rx7, Pacc1, Panx1, Panx2, Panx3, Pex5l, Pfpl, Piezo1, Piezo2, Pkd1, Pkd1l1, Pkd1l2, Pkd1l3, Pkd2, Pkd2l1, Pkd2l2, Pkdrej, Prf1, Psen1, Rhag, Rhbg, Rhcg, Rhd,
Rimbp2, Ryr1, Ryr2, Ryr3, Scn10a, Scn11a, Scn1a, Scn2a, Scn2b, Scn3a, Scn3b, Scn4a, Scn4b, Scn5a, Scn7a, Scn8a, Scn9a, Scnn1a, Scnn1b, Scnn1g, Sec61a1, Slc12a2, Slc12a5, Slc14a1, Slc17a3,
Slc17a6, Slc17a7, Slc17a8, Slc1a1, Slc1a4, Slc1a5, Slc1a7, Slc24a1, Slc24a2, Slc24a3, Slc24a4, Slc24a5, Slc26a11, Slc26a7, Slc26a8, Slc26a9, Slc4a11, Slc6a4, Slc7a11, Slc9c1, Snap25, Stim1, Stim2, Sting1, Tmbim1,
Tmbim4, Tmbim6, Tmc1, Tmc2, Tmc3, Tmc4, Tmc5, Tmc6, Tmc7, Tmc8, Tmco1, Tmem109, Tmem120a, Tmem150c, Tmem175, Tmem37, Tmem38a, Tmem38b, Tmem43, Tmem63a, Tmem63b, Tmem63c, Tmem87a, Tomm40, Tpcn1,
Tpcn2, Tpte, Trpa1, Trpc1, Trpc2, Trpc3, Trpc4, Trpc5, Trpc6, Trpc7, Trpm1, Trpm2, Trpm3, Trpm4, Trpm5, Trpm6, Trpm7, Trpm8, Trpv1, Trpv2, Trpv3, Trpv4, Trpv5, Trpv6, Tspoap1,
Ttyh1, Ttyh2, Ttyh3, Unc80, Vdac1, Vdac2, Vdac3
